Organism: Gallus gallus
Source: Gene Ontology annotations
Aspect: biological process
Evidence codes: IEA electronic annotation

Genes annotated directly: involved in, IEA (5):
APP, INFG, CLU, JAK2, C1QA

GO term: microglial cell activation
The change in morphology and behavior of a microglial cell resulting from exposure to a cytokine, chemokine, cellular ligand, or soluble factor.
Identifier: GO:0001774
Parent terms: is a leukocyte activation involved in inflammatory response; is a macrophage activation; is a glial cell activation
